microRNA set: trans-Golgi network transport vesicle (GO:0030140)
Species: Homo sapiens
Database: miEAA, GO Annotations indirect mature

microRNAs (518):
hsa-miR-19a-3p, hsa-miR-4735-5p, hsa-miR-449b-3p, hsa-miR-92a-1-5p, hsa-miR-1277-5p, hsa-miR-3613-3p, hsa-miR-3065-5p, hsa-miR-1227-3p, hsa-miR-5571-5p, hsa-miR-497-5p, hsa-miR-6776-5p, hsa-miR-548f-5p, hsa-miR-373-5p, hsa-miR-193b-5p, hsa-miR-4330, hsa-miR-6873-3p, hsa-miR-4710, hsa-miR-6780a-5p, hsa-miR-186-5p, hsa-miR-877-3p, hsa-miR-6791-5p, hsa-miR-2276-5p, hsa-miR-409-5p, hsa-miR-370-5p, hsa-miR-4282,
hsa-miR-4517, hsa-miR-548j-5p, hsa-miR-6883-5p, hsa-miR-5003-3p, hsa-miR-190a-3p, hsa-miR-3916, hsa-miR-4537, hsa-miR-4500, hsa-miR-103a-3p, hsa-miR-6785-5p, hsa-miR-4522, hsa-miR-214-3p, hsa-miR-6892-3p, hsa-miR-6799-5p, hsa-miR-5572, hsa-miR-4514, hsa-miR-520d-5p, hsa-miR-423-3p, hsa-miR-1205, hsa-miR-27b-5p, hsa-miR-6721-5p, hsa-miR-4659b-3p, hsa-miR-148a-3p, hsa-miR-219b-3p, hsa-miR-511-3p,
hsa-miR-548m, hsa-miR-4653-5p, hsa-miR-4793-3p, hsa-miR-548at-5p, hsa-miR-4764-5p, hsa-miR-6817-3p, hsa-miR-6805-5p, hsa-miR-548b-5p, hsa-miR-4640-5p, hsa-miR-513a-5p, hsa-miR-6778-3p, hsa-miR-6715a-3p, hsa-miR-5681a, hsa-miR-548c-5p, hsa-miR-548c-3p, hsa-miR-6885-5p, hsa-miR-6855-5p, hsa-miR-649, hsa-miR-519a-3p, hsa-miR-411-5p, hsa-miR-542-3p, hsa-miR-891a-3p, hsa-miR-3689b-3p, hsa-miR-651-3p, hsa-miR-362-3p,
hsa-miR-539-3p, hsa-miR-6842-5p, hsa-miR-4518, hsa-miR-612, hsa-miR-4697-3p, hsa-miR-4284, hsa-miR-27b-3p, hsa-miR-548ad-5p, hsa-miR-5696, hsa-miR-548ao-5p, hsa-miR-1273h-5p, hsa-miR-6832-5p, hsa-miR-19b-3p, hsa-miR-3689a-3p, hsa-miR-4756-3p, hsa-miR-1266-5p, hsa-miR-335-5p, hsa-miR-7977, hsa-miR-548x-5p, hsa-miR-5006-3p, hsa-miR-6811-3p, hsa-miR-4722-5p, hsa-miR-1233-5p, hsa-miR-218-5p, hsa-miR-3620-3p,
hsa-miR-6808-5p, hsa-miR-96-3p, hsa-miR-6849-3p, hsa-miR-4308, hsa-miR-302c-3p, hsa-miR-5047, hsa-miR-20b-5p, hsa-miR-6762-3p, hsa-miR-514b-5p, hsa-miR-6500-3p, hsa-miR-8085, hsa-miR-548au-5p, hsa-miR-374b-5p, hsa-miR-4647, hsa-miR-7703, hsa-miR-6884-5p, hsa-miR-3158-5p, hsa-miR-887-5p, hsa-miR-4480, hsa-miR-4433a-3p, hsa-miR-6858-3p, hsa-miR-1281, hsa-miR-6875-3p, hsa-miR-1910-3p, hsa-miR-4801,
hsa-miR-487b-5p, hsa-miR-1827, hsa-miR-4719, hsa-miR-141-3p, hsa-miR-6835-5p, hsa-miR-3187-5p, hsa-miR-3942-5p, hsa-miR-342-5p, hsa-miR-101-3p, hsa-miR-451a, hsa-miR-4755-5p, hsa-miR-518a-5p, hsa-miR-6736-5p, hsa-miR-6895-3p, hsa-miR-98-5p, hsa-miR-3125, hsa-miR-3183, hsa-miR-493-3p, hsa-miR-548ab, hsa-miR-8079, hsa-miR-383-3p, hsa-miR-146b-3p, hsa-miR-3617-3p, hsa-miR-4786-5p, hsa-miR-4474-3p,
hsa-miR-5694, hsa-miR-7159-3p, hsa-miR-4692, hsa-miR-152-3p, hsa-miR-6511a-5p, hsa-miR-519d-3p, hsa-miR-301b-3p, hsa-miR-7106-5p, hsa-miR-202-3p, hsa-miR-604, hsa-miR-4722-3p, hsa-miR-519c-3p, hsa-miR-6777-3p, hsa-miR-128-3p, hsa-miR-548ae-5p, hsa-miR-3194-5p, hsa-miR-329-3p, hsa-miR-6512-3p, hsa-miR-20a-5p, hsa-miR-1236-3p, hsa-miR-369-3p, hsa-miR-155-3p, hsa-miR-8087, hsa-miR-6793-3p, hsa-miR-548d-5p,
hsa-miR-130a-3p, hsa-miR-1285-3p, hsa-miR-548ap-5p, hsa-miR-6771-5p, hsa-miR-6792-3p, hsa-miR-5189-5p, hsa-miR-6859-5p, hsa-miR-377-3p, hsa-miR-298, hsa-miR-6862-5p, hsa-miR-6752-5p, hsa-miR-2115-3p, hsa-miR-548aq-5p, hsa-miR-301a-5p, hsa-miR-223-5p, hsa-let-7g-5p, hsa-miR-6516-5p, hsa-miR-4804-3p, hsa-miR-211-5p, hsa-miR-17-5p, hsa-miR-616-5p, hsa-miR-7110-3p, hsa-miR-573, hsa-miR-92b-3p, hsa-miR-665,
hsa-miR-4696, hsa-miR-454-3p, hsa-miR-6867-5p, hsa-miR-6513-5p, hsa-miR-328-5p, hsa-miR-5690, hsa-let-7i-5p, hsa-miR-939-3p, hsa-miR-1184, hsa-miR-26b-5p, hsa-miR-15a-5p, hsa-miR-301b-5p, hsa-miR-519b-3p, hsa-miR-6890-5p, hsa-miR-5787, hsa-miR-608, hsa-miR-504-5p, hsa-miR-6739-5p, hsa-miR-4478, hsa-miR-150-5p, hsa-miR-650, hsa-miR-4728-5p, hsa-miR-1273h-3p, hsa-miR-3929, hsa-miR-548i,
hsa-miR-297, hsa-miR-548am-5p, hsa-miR-4505, hsa-miR-3689d, hsa-miR-6758-5p, hsa-miR-561-5p, hsa-miR-4651, hsa-miR-93-5p, hsa-miR-615-3p, hsa-miR-17-3p, hsa-miR-4469, hsa-miR-7160-5p, hsa-miR-6799-3p, hsa-miR-302d-5p, hsa-miR-7110-5p, hsa-miR-6742-3p, hsa-miR-485-3p, hsa-miR-4455, hsa-miR-149-3p, hsa-miR-4446-5p, hsa-miR-485-5p, hsa-miR-3924, hsa-miR-4286, hsa-miR-151a-5p, hsa-miR-5583-3p,
hsa-miR-4327, hsa-miR-143-5p, hsa-miR-3529-3p, hsa-miR-370-3p, hsa-miR-216a-3p, hsa-miR-195-5p, hsa-miR-30a-5p, hsa-miR-6750-3p, hsa-miR-3973, hsa-miR-6089, hsa-miR-6856-5p, hsa-miR-5580-3p, hsa-miR-30b-3p, hsa-miR-548ax, hsa-miR-5008-5p, hsa-miR-4432, hsa-miR-548as-5p, hsa-miR-95-5p, hsa-miR-3664-3p, hsa-miR-32-5p, hsa-miR-4795-5p, hsa-miR-6854-5p, hsa-miR-16-5p, hsa-miR-495-3p, hsa-miR-140-3p,
hsa-miR-5187-3p, hsa-miR-148b-3p, hsa-miR-424-5p, hsa-miR-3122, hsa-miR-7150, hsa-miR-6733-5p, hsa-miR-6076, hsa-miR-6838-5p, hsa-miR-1296-5p, hsa-miR-1468-3p, hsa-miR-6767-3p, hsa-miR-107, hsa-miR-371b-5p, hsa-miR-1271-5p, hsa-miR-4501, hsa-miR-545-5p, hsa-miR-874-3p, hsa-miR-499a-5p, hsa-miR-6893-5p, hsa-miR-670-3p, hsa-miR-6715b-3p, hsa-miR-548aj-5p, hsa-miR-214-5p, hsa-miR-4512, hsa-miR-24-3p,
hsa-miR-6747-3p, hsa-miR-412-3p, hsa-miR-361-5p, hsa-let-7e-5p, hsa-miR-550a-3-5p, hsa-miR-548a-5p, hsa-miR-3978, hsa-miR-601, hsa-miR-1257, hsa-miR-3616-5p, hsa-miR-106a-3p, hsa-miR-4742-3p, hsa-miR-3064-3p, hsa-miR-30c-1-3p, hsa-miR-875-3p, hsa-miR-579-3p, hsa-miR-761, hsa-miR-324-3p, hsa-miR-4731-3p, hsa-miR-451b, hsa-miR-7-2-3p, hsa-miR-524-5p, hsa-miR-33a-5p, hsa-miR-4662b, hsa-miR-301a-3p,
hsa-miR-548ak, hsa-miR-1247-3p, hsa-miR-4253, hsa-let-7a-5p, hsa-miR-590-3p, hsa-miR-6840-3p, hsa-let-7c-5p, hsa-miR-18a-3p, hsa-miR-3678-3p, hsa-miR-548ay-5p, hsa-let-7b-5p, hsa-miR-3664-5p, hsa-miR-3921, hsa-miR-548o-5p, hsa-miR-8485, hsa-miR-1909-5p, hsa-miR-6797-3p, hsa-miR-3913-5p, hsa-miR-15b-5p, hsa-miR-372-5p, hsa-miR-637, hsa-miR-7162-3p, hsa-miR-122-5p, hsa-miR-6881-3p, hsa-let-7d-5p,
hsa-miR-6737-5p, hsa-miR-5688, hsa-miR-7-1-3p, hsa-miR-657, hsa-miR-302b-5p, hsa-miR-940, hsa-miR-6803-5p, hsa-miR-1301-3p, hsa-miR-9-5p, hsa-miR-200a-3p, hsa-miR-6845-3p, hsa-miR-4457, hsa-miR-4649-3p, hsa-miR-4668-5p, hsa-miR-192-5p, hsa-miR-6771-3p, hsa-miR-487a-5p, hsa-miR-548l, hsa-miR-1976, hsa-miR-6877-5p, hsa-miR-6832-3p, hsa-miR-320a-3p, hsa-miR-548g-5p, hsa-miR-6757-5p, hsa-miR-660-3p,
hsa-miR-3689c, hsa-miR-4779, hsa-miR-1245a, hsa-miR-3666, hsa-miR-548h-5p, hsa-miR-3149, hsa-miR-559, hsa-miR-548bb-5p, hsa-miR-371a-5p, hsa-miR-129-5p, hsa-miR-6516-3p, hsa-miR-567, hsa-miR-922, hsa-miR-1-3p, hsa-miR-124-3p, hsa-miR-4252, hsa-miR-6769b-3p, hsa-miR-3124-3p, hsa-miR-3120-3p, hsa-miR-450a-1-3p, hsa-miR-550a-5p, hsa-miR-661, hsa-miR-766-3p, hsa-miR-3170, hsa-miR-4691-5p,
hsa-miR-30c-2-3p, hsa-miR-8078, hsa-miR-629-5p, hsa-miR-6779-5p, hsa-miR-6746-5p, hsa-miR-6757-3p, hsa-miR-5193, hsa-miR-508-5p, hsa-miR-5680, hsa-miR-6895-5p, hsa-miR-3153, hsa-miR-5011-5p, hsa-miR-623, hsa-miR-6893-3p, hsa-miR-6731-5p, hsa-miR-3614-5p, hsa-miR-4768-3p, hsa-miR-4279, hsa-miR-302f, hsa-miR-204-5p, hsa-miR-1288-5p, hsa-miR-513c-5p, hsa-miR-484, hsa-miR-6501-3p, hsa-miR-3658,
hsa-miR-544a, hsa-miR-6514-3p, hsa-miR-4659a-3p, hsa-miR-498-5p, hsa-miR-1262, hsa-miR-3612, hsa-miR-193a-3p, hsa-miR-6720-5p, hsa-miR-7-5p, hsa-miR-6831-3p, hsa-miR-130b-3p, hsa-miR-4291, hsa-miR-647, hsa-miR-935, hsa-miR-4731-5p, hsa-miR-6727-3p, hsa-miR-374a-5p, hsa-miR-548y, hsa-miR-548w, hsa-let-7f-5p, hsa-miR-4723-3p, hsa-miR-520f-3p, hsa-miR-6783-5p, hsa-miR-5186, hsa-miR-155-5p,
hsa-miR-493-5p, hsa-miR-4426, hsa-miR-455-3p, hsa-miR-1238-3p, hsa-miR-4694-3p, hsa-miR-564, hsa-miR-6819-5p, hsa-miR-6749-3p, hsa-miR-548ar-5p, hsa-miR-92a-3p, hsa-miR-6756-5p, hsa-miR-4680-3p, hsa-miR-664b-3p, hsa-miR-6508-3p, hsa-miR-3619-5p, hsa-miR-6778-5p, hsa-miR-2681-3p, hsa-miR-93-3p, hsa-miR-4664-5p, hsa-miR-1252-3p, hsa-miR-548aw, hsa-miR-551b-5p, hsa-miR-1178-5p, hsa-miR-7156-3p, hsa-miR-4458,
hsa-miR-6766-5p, hsa-miR-4292, hsa-miR-527, hsa-miR-6851-5p, hsa-miR-6804-5p, hsa-miR-342-3p, hsa-miR-6788-5p, hsa-miR-4775, hsa-miR-6812-5p, hsa-miR-331-3p, hsa-miR-215-5p, hsa-miR-7854-3p, hsa-miR-6499-3p, hsa-miR-642a-5p, hsa-miR-197-3p, hsa-miR-6860, hsa-miR-4738-5p, hsa-miR-4295, hsa-miR-3685, hsa-miR-181c-3p, hsa-miR-6830-5p, hsa-miR-146a-3p, hsa-miR-4427, hsa-miR-6863, hsa-miR-6751-5p,
hsa-miR-1271-3p, hsa-miR-597-3p, hsa-miR-27a-3p, hsa-miR-4701-3p, hsa-miR-5579-5p, hsa-miR-3681-3p, hsa-miR-3146, hsa-miR-3173-5p, hsa-miR-4720-3p, hsa-miR-106b-5p, hsa-miR-4703-5p, hsa-miR-4726-5p, hsa-miR-6747-5p, hsa-miR-645, hsa-miR-4485-5p, hsa-miR-7976, hsa-miR-4482-3p, hsa-miR-6515-3p
